Organism: Homo sapiens
Source: Enrichr library Rummagene signatures
Set type: gene sets mined from supplementary tables of open-access papers
Resource: https://rummagene.com/

Labelled up (58):
- ACADL (acyl-CoA dehydrogenase long chain)
- ACADM (acyl-CoA dehydrogenase medium chain)
- ACADS (acyl-CoA dehydrogenase short chain)
- ADIPOR2 (adiponectin receptor 2)
- ADSS1 (adenylosuccinate synthase 1)
- AGA (aspartylglucosaminidase)
- AKR1B1 (aldo-keto reductase family 1 member B)
- AMPD1 (adenosine monophosphate deaminase 1)
- ARPC1B (actin related protein 2/3 complex subunit 1B)
- ATP5PO (ATP synthase peripheral stalk subunit OSCP)
- BIRC3 (baculoviral IAP repeat containing 3)
- CA14 (carbonic anhydrase 14)
- CA3 (carbonic anhydrase 3)
- CAT (catalase)
- CAV1 (caveolin 1)
- CAV2 (caveolin 2)
- CCNG1 (cyclin G1)
- CDH5 (cadherin 5)
- CKM (creatine kinase, M-type)
- COX17 (cytochrome c oxidase copper chaperone COX17)
- COX7C (cytochrome c oxidase subunit 7C)
- CTSB (cathepsin B)
- CXCL10 (C-X-C motif chemokine ligand 10)
- DCN (decorin)
- ECH1 (enoyl-CoA hydratase 1)
- EGF (epidermal growth factor)
- ELOC (elongin C)
- ENO3 (enolase 3)
- EPHX1 (epoxide hydrolase 1)
- FABP3 (fatty acid binding protein 3)
- FOS (Fos proto-oncogene, AP-1 transcription factor subunit)
- GLO1 (glyoxalase I)
- GOT1 (glutamic-oxaloacetic transaminase 1)
- GPD1 (glycerol-3-phosphate dehydrogenase 1)
- GPI (glucose-6-phosphate isomerase)
- HADH (hydroxyacyl-CoA dehydrogenase)
- HLA-DRA (major histocompatibility complex, class II, DR alpha)
- IRF7 (interferon regulatory factor 7)
- IRF9 (interferon regulatory factor 9)
- MYH7 (myosin heavy chain 7)
- MYL11 (myosin light chain 11)
- NDUFB6 (NADH:ubiquinone oxidoreductase subunit B6)
- NTN1 (netrin 1)
- OXCT1 (3-oxoacid CoA-transferase 1)
- PCCB (propionyl-CoA carboxylase subunit beta)
- PFKM (phosphofructokinase, muscle)
- PGAM2 (phosphoglycerate mutase 2)
- PGK1 (phosphoglycerate kinase 1)
- PKM (pyruvate kinase M1/2)
- POLR1D (RNA polymerase I and III subunit D)
- RAB13 (RAB13, member RAS oncogene family)
- RAMP1 (receptor activity modifying protein 1)
- RPSA (ribosomal protein SA)
- RPSA2 (ribosomal protein SA 2)
- RYR1 (ryanodine receptor 1)
- STMN1 (stathmin 1)
- TPM2 (tropomyosin 2)
- WWP1 (WW domain containing E3 ubiquitin protein ligase 1)

Gene set: PMC3102668-pone.0019774.s021.xls-LT7 Vs LT6-up Regulation-Human Gene
Study: PMC3102668
